Organism: Homo sapiens
Source: Harmonizome dataset ChEA Transcription Factor Binding Site Profiles
Set type: transcription factor binding site profile
Association: gene-transcription factor binding site profile associations from low-throughput or high-throughput transcription factor functional studies
Measurement: association by data aggregation

Genes (845):
AAR2, ABT1, ACBD5, ACIN1, ACOX1, ACP2, ACTR2, ACTR6, ACYP2, ADPRM, ADSL, AFG2A, AGPAT1, AKIRIN2, AKT1S1, ALKBH1, ALKBH3, ANKHD1, ANKRD13D, ANKRD42, AP1AR, AP1B1, AP1M1, AP2S1, AP3S2,
AP5Z1, APMAP, APPL2, APTX, AQR, AREL1, ARFGAP1, ARHGAP9, ASB1, ASB3, ASB6, ATAT1, ATF6, ATG101, ATG16L1, ATG4C, ATP11B, ATP5MK, ATP6V1E1, BAG6, BANF1, BBS4, BCAS2, BFAR, BIN3,
BLOC1S6, BLZF1, BMS1, BNIP2, BOD1L1, BPGM, BRD8, BRD9, BRF2, BRIX1, C1orf52, C1orf74, C6orf89, C8orf33, C8orf58, C9orf85, CACYBP, CAGE1, CALU, CAP1, CARS1, CBLB, CBLL1, CBR4, CCDC15,
CCDC174, CCDC25, CCDC28A, CCDC90B, CCND2, CCNT1, CCT7, CD164, CD2BP2, CDC123, CDC16, CDC26, CDC37L1, CDC50A, CDCA5, CDK13, CDK17, CDK7, CDKL3, CENPH, CENPQ, CEP41, CEP44, CES2, CFAP298,
CHCHD2, CHCHD3, CHM, CHMP2A, CHMP5, CHUK, CIAO2B, CIP2A, CLASP1, CLASRP, CLP1, CLTA, CLTC, CNOT10, COA6, COG3, COMMD2, COPA, COPS2, COPS5, COQ10B, COX10, COX16, COX5B, COX6A1,
COX7C, COX8A, CPSF3, CRIPT, CSTF2T, CSTF3, CTR9, CWC15, CYBC1, DALRD3, DBNL, DCAF7, DCP1A, DCTN3, DCTN5, DCUN1D5, DDA1, DDOST, DDX1, DDX18, DDX3Y, DDX46, DDX49, DDX50, DDX56,
DGUOK, DHX36, DHX38, DHX8, DLGAP5, DMAP1, DMWD, DNAJA2, DNTTIP2, DPAGT1, DPM1, DPM2, DPM3, DPP8, DR1, DROSHA, DTWD1, DYNLT2, DZIP3, E2F5, EAF1, EBNA1BP2, ECHDC1, EDC3, EDRF1,
EIF2A, EIF2B1, EIF2B2, EIF3D, EIF3F, EIF3H, ELOC, ELOF1, ELP3, EMG1, ENOX2, ERBB2, ERLEC1, ETAA1, ETF1, ETV3, EXOC1, EXOC3, EXOSC3, EXOSC4, EYA3, FAM114A2, FAM120AOS, FAM120C, FAM174A,
FAM227B, FAM32A, FAM91A1, FANCM, FBXO28, FBXO38, FBXO8, FBXW9, FCF1, FEN1, FIBP, FIRRM, FIS1, FKBP3, FLAD1, FNTA, FRA10AC1, FRS2, FTSJ3, FYRD1, GABARAP, GABPA, GABPB2, GALK2, GATB,
GCC2, GCN1, GDAP2, GFM2, GGA1, GLT8D1, GLYCTK, GMPR2, GNAI3, GNL1, GNL2, GOLGB1, GON4L, GOSR1, GOSR2, GPATCH2, GPATCH2L, GPATCH3, GPN2, GRPEL2, GSK3A, GTF2A2, GTF3C3, GTF3C5, GTPBP4,
HARS1, HDDC3, HDHD2, HEATR1, HEMK1, HINT2, HMG20A, HMGN4, HNRNPUL1, HOXC10, HYPK, IDH3B, IGBP1, IGHMBP2, IK, ING2, ING4, INO80B, INSIG2, INTS12, IPO4, IRF2BP1, ITFG2, ITGB3BP, ITPA,
KARS1, KBTBD4, KCTD10, KDM4D, KDM5A, KHDC1, KIF9, KLHDC4, KLHL20, KLHL28, KLHL6, KNSTRN, KNTC1, KRIT1, KRR1, KRT10, KRT10-AS1, KTI12, LAMTOR3, LARP4, LAX1, LCMT2, LEPROTL1, LIN7C, LIPT1,
LLPH, LMAN2, LSG1, LSM1, LSM5, LTN1, LTV1, LYPLA2, LZIC, LZTFL1, M6PR, MAGOH, MANBAL, MAP2K5, MAP3K11, MAP3K7, MAPDA, MAPKAP1, MARK2, MBD1, MCRS1, MDH1, MED10, MED15, MED17,
MED23, MED31, MED6, MED7, MED8, METTL13, METTL18, METTL3, METTL6, MIGA1, MINDY3, MKRN3, MOCS3, MOGS, MON2, MORF4L2, MPDU1, MPHOSPH10, MPV17, MRPL1, MRPL21, MRPL24, MRPL3, MRPL30, MRPL33,
MRPL43, MRPL44, MRPL47, MRPL53, MRPS16, MRPS18A, MRPS18C, MRPS21, MRPS22, MRPS23, MRPS31, MRPS33, MSL3, MTBP, MTERF1, MTERF4, MTF1, MTIF2, MTMR14, MTMR4, MTMR9, MTOR, MTPN, MTRF1, MTRF1L,
MUL1, MYCBP, MYG1, NAA15, NBR1, NCBP2, NCLN, NCSTN, NDUFAF7, NDUFB3, NDUFB5, NDUFB7, NDUFS2, NDUFS3, NECAP2, NEDD1, NELFE, NFKBIL1, NGRN, NIF3L1, NIFK, NKAP, NME1, NME7, NMNAT1,
NOC3L, NOL6, NOL8, NOP2, NOSIP, NPAT, NR1H2, NRDC, NSA2, NSL1, NSUN6, NUDT21, NUDT5, NUF2, NUP107, NUP155, NUP214, OARD1, OCIAD1, ORC2, OSGEPL1, PAAF1, PAFAH2, PAK1IP1, PANK2,
PARL, PARP11, PCBP1, PCYT1A, PDAP1, PDCD11, PDCD2, PDCD6IP, PDSS1, PEX12, PEX16, PEX2, PFDN5, PFDN6, PGBD4, PGGT1B, PHF23, PHF5A, PIBF1, PICK1, PIGC, PIGG, PIGM, PIGT, PIGW,
PIK3R4, PKIB, PLGRKT, PLOD3, PLRG1, PMPCA, PMPCB, PNKP, POLR2C, POLR2G, POLR2H, POLR2K, POMP, PPID, PPIH, PPIL1, PPIL3, PPME1, PPP1R10, PPP1R11, PPP2R5C, PPP4C, PPP4R3B, PRIM2, PRKAB1,
PRKAG1, PRKCSH, PRP4K, PRPF18, PRPF3, PRPF31, PRPF4, PRR3, PSMA5, PSMA6, PSMB1, PSMB4, PSMB5, PSMB7, PSMC1, PSMC2, PSMC3IP, PSMC5, PSMD13, PSMD14, PSMD6, PSMD7, PSME3IP1, PSME4, PSMF1,
PYM1, RACK1, RAD1, RAD51AP1, RALA, RAP2C, RARS1, RARS2, RBM3, RBM48, RCHY1, RECQL5, RFC2, RIOK1, RIOK3, RNF121, RNF167, RNF168, RNF20, RNF25, RNF4, ROMO1, RPA2, RPAP1, RPE,
RPF1, RPF2, RPL26, RPL26L1, RPL27, RPL28, RPL29, RPL30, RPL31, RPL32, RPL34, RPL35A, RPL37A, RPL41, RPL6, RPS14, RPS18, RPS20, RPS25, RPS27, RPS3A, RPS5, RPS6, RPS6KC1, RPS7,
RRP12, RRS1, RSL24D1, RSPH3, RTL6, RUVBL1, RWDD2B, SAMD15, SAMM50, SAP30L, SAR1A, SASS6, SCAND2P, SCARNA12, SCARNA4, SCFD1, SCN2A, SCO1, SCRN3, SDHAF3, SDHC, SDHD, SDR39U1, SEC11A, SEC22B,
SEC23B, SEC24C, SEC61G, SECISBP2, SENP1, SENP7, SERBP1, SERINC1, SF3A3, SF3B1, SF3B2, SF3B6, SFSWAP, SGO2, SH3BP5L, SHC1, SHQ1, SKIC2, SLC25A32, SLC30A6, SLC30A7, SLC33A1, SLC35A2, SLC35E1, SLC35H1,
SLC39A9, SLC50A1, SLIRP, SLU7, SLX4IP, SMARCAD1, SMCR8, SMG7, SMU1, SMUG1, SNF8, SNIP1, SNORA21, SNORA72, SNORA7A, SNORA7B, SNORD18A, SNORD54, SNORD60, SNORD72, SNORD73B, SNORD91A, SNORD96A, SNRNP200, SNRNP27,
SNRPB, SNRPB2, SNRPC, SNRPE, SNW1, SPAG8, SPATA2, SPG11, SPG7, SPICE1, SPTY2D1, SRFBP1, SRP14, SRP19, SRP54, SRPRA, SSBP1, SSR2, STAM2, STAMBP, STK11IP, STOML2, STX16, STX4, SUGT1,
SUPT16H, SUPT4H1, SUPT7L, SURF1, SURF6, SYF2, SZRD1, SZT2, TADA3, TAF12, TAF1C, TANK, TARS2, TASP1, TATDN1, TAX1BP1, TBC1D15, TBCE, TBP, TEFM, TENT2, TFB2M, TFIP11, THAP1, THAP2,
THAP6, THOC5, THUMPD3, TIMM10, TIMM10B, TIMM8B, TIMM9, TIMMDC1, TIPRL, TM2D1, TM9SF1, TMCO1, TMED10, TMEM101, TMEM102, TMEM184C, TMEM186, TMEM208, TMEM230, TMEM258, TMEM33, TMEM59, TMEM68, TMEM69, TMF1,
TMX2, TNNI3, TNPO3, TOGARAM1, TOMM70, TOP3A, TOPBP1, TP53, TPRKB, TRAPPC6B, TRIM4, TRIM41, TRIP12, TRIP13, TRIP4, TRMO, TRMT10A, TRMT10C, TRMT6, TRMU, TRUB2, TSC2, TSG101, TSLIG1, TSNAX,
TTC1, TTC14, TTC4, TTC9C, TTF1, TTLL1, TUBGCP6, TUSC2, TUT1, TWNK, TXN2, TXNL4B, UBA2, UBC, UBE2D3, UBE2G2, UBE2M, UBE3B, UBE4A, UBL5, UBL7, UBLCP1, UBR1, UBR2, UBXN6,
UBXN8, UGGT1, UMPS, UNKL, UQCC1, UQCRH, URB1-DT, URM1, USF1, USP19, USP30, USP38, USPL1, UTP11, UTP23, UTP3, VIPAS39, VIRMA, VMA12, VMP1, VPS13B, VPS25, VPS39, VPS45, VPS52,
VTA1, VTI1A, WASHC3, WBP11, WDR11, WDR24, WDR25, WDR26, WDR3, WDR36, WDR37, WDR46, WDR53, WDR5B, WDR83, WDR83OS, XRCC4, YAE1, YBX1, YIPF3, YIPF4, YKT6, YME1L1, YTHDF3, ZBTB11,
ZBTB26, ZBTB45, ZBTB6, ZC3H10, ZC3H13, ZCCHC9, ZDHHC6, ZKSCAN1, ZKSCAN4, ZKSCAN8, ZMPSTE24, ZNF133, ZNF226, ZNF256, ZNF26, ZNF264, ZNF266, ZNF302, ZNF343, ZNF394, ZNF408, ZNF410, ZNF512, ZNF513, ZNF530,
ZNF543, ZNF549, ZNF551, ZNF557, ZNF570, ZNF579, ZNF580, ZNF599, ZNF622, ZNF646, ZNF668, ZNF684, ZNF7, ZNF707, ZNF84, ZNRD2, ZPR1, ZRANB3, ZSCAN21, ZWILCH

Set: GABP-17652178-JURKAT-HUMAN
Study: PMID:17652178
